Organism: Sus scrofa
Source: TISSUES (Jensen lab), experiments channel; confidence from 1 to 5 (part 3 of 3)
Aspect: BrendaTissueOBO

Genes annotated directly: confidence 1, Array, continued:
MRC2, MROH1, MRPL1, MRPL13, MRPL14, MRPL18, MRPL3, MRPL38, MRPL39, MRPL45, MRPL47, MRPL48, MRPL49, MRPL52, MRPL53, MRPS15, MRPS18A, MRPS21, MRPS22, MRPS26, MRPS35, MRRF, MRTFA, MRTFB, MSANTD2,
MSH4, MSI2, MSL2, MSMO1, MST1R, MTA3, MTARC2, MTCH1, MTDH, MTF1, MTFR1, MTFR1L, MTHFD1, MTHFD2L, MTHFR, MTHFSD, MTMR1, MTMR2, MTMR3, MTMR7, MTMR9, MTO1, MTR, MTREX, MTSS1,
MTUS1, MUC1, MUC4, MXD1, MXD4, MXI1, MYBL1, MYBL2, MYCBP2, MYEF2, MYH1, MYNN, MYO1D, MYO1E, MYO5A, MYO9A, MYRIP, MYSM1, N4BP1, NAA10, NAA15, NAA25, NAA50, NAA60, NAALADL2,
NAB2, NABP1, NABP2, NACC1, NAGK, NAMPT, NANOG, NAP1L1, NAPA, NAPG, NARS1, NASP, NAV3, NAXE, NBEAL1, NBEAL2, NBL1, NBN, NCALD, NCAM1, NCAPG2, NCBP1, NCBP2, NCBP3, NCCRP1,
NCEH1, NCK1, NCK2, NCKAP5L, NCL, NCOA2, NCOA4, NCOA5, NCOR2, NCS1, NCSTN, ND6, NDEL1, NDFIP2, NDRG1, NDST2, NDUFA12, NDUFA9, NDUFAB1, NDUFB2, NDUFS2, NDUFS7, NDUFV3, NECTIN3, NEDD1,
NEDD4L, NEGR1, NEK4, NEK7, NEK9, NELFE, NEMF, NES, NEXN, NFASC, NFKB1, NFKBIL1, NFKBIZ, NFS1, NFXL1, NFYB, NFYC, NGEF, NGFR, NGLY1, NHEJ1, NHERF2, NHLRC2, NHS, NHSL1,
NHSL2, NIBAN2, NID2, NIF3L1, NIFK, NIN, NIPAL1, NIPAL3, NIPAL4, NIPBL, NIPSNAP3A, NIT1, NKAPD1, NKD1, NKRF, NKTR, NLK, NLRP12, NMD3, NME1, NME4, NME7, NMT1, NNAT, NNT,
NOL11, NOL12, NOL3, NOL4L, NOM1, NONO, NOP10, NOP53, NOP58, NOTCH4, NOVA1, NOVA2, NPAS2, NPC2, NPEPL1, NPEPPS, NPPC, NPR1, NPR2, NPW, NQO1, NR1D1, NR1D2, NR1I2, NR2C2,
NR2C2AP, NR2F1, NR3C1, NR4A1, NRARP, NRBF2, NRBP1, NRDC, NREP, NRF1, NRIP1, NRM, NRROS, NRSN2, NRXN2, NSD2, NSDHL, NSF, NSFL1C, NSRP1, NT5C2, NT5DC1, NT5DC2, NT5E, NTAN1,
NTAQ1, NTN1, NTN5, NTRK3, NUAK1, NUBP1, NUCB1, NUDCD1, NUDT21, NUDT7, NUMA1, NUP153, NUP155, NUP205, NUP214, NUP50, NUP62, NUP85, NUP98, NUTF2, NXF1, NXT2, OAF, OAS1, OAS2,
OAT, OBSL1, OCIAD2, OCRL, ODR4, OFD1, OGDH, OGFOD1, OGFRL1, OGN, OGT, OLFM1, OLFML2A, OLFML2B, OLFML3, OMA1, OMD, OPHN1, OPTN, OR13G1, OR4K2, OR51E1, OR6V1, ORAI3, ORC4,
ORMDL1, ORMDL2, ORMDL3, OSBPL10, OSBPL1A, OSBPL3, OSBPL6, OSCAR, OSMR, OSTC, OSTF1, OSTM1, OSTN, OTUD4, OXCT1, OXR1, OXSR1, P2RX1, P2RY12, P3H1, P3H2, P4HA2, P4HA3, PA2G4, PABIR2,
PABPC1L, PABPC4, PABPN1, PABPN1L, PACSIN2, PAEP, PAF1, PAFAH1B2, PAFAH2, PAK1, PAK6, PAN2, PAN3, PANK2, PANK3, PANK4, PAPPA, PAPSS2, PAQR5, PAQR9, PARD3B, PARD6G, PARG, PARK7, PARL,
PARM1, PARN, PARP1, PARP16, PARP2, PARP3, PARP4, PARP8, PAX2, PAXBP1, PCBD1, PCBP4, PCCA, PCCB, PCDH15, PCDH17, PCDH7, PCDH9, PCF11, PCGF2, PCGF5, PCIF1, PCLAF, PCM1, PCNA,
PCNX1, PCNX4, PCSK1N, PCSK4, PCSK5, PCSK6, PCSK7, PCYT1A, PDAP1, PDCD11, PDCD1LG2, PDCD4, PDCD5, PDCL3, PDE10A, PDE1A, PDE1C, PDE3A, PDE4B, PDE6D, PDE8A, PDGFC, PDGFRL, PDIA4, PDIA6,
PDIK1L, PDK1, PDK3, PDLIM3, PDLIM5, PDP1, PDPK1, PDPN, PDPR, PDS5B, PDSS2, PDXK, PDZD8, PDZRN3, PDZRN4, PEA15, PEBP1, PECAM1, PECR, PEDS1, PEG3, PELI2, PELO, PEMT, PEPD,
PER1, PERM1, PERP, PES1, PEX1, PEX19, PEX5, PFAS, PFKFB3, PFKL, PFKP, PGAM2, PGLYRP1, PGM1, PGM2L1, PGP, PGRMC1, PGS1, PHACTR2, PHACTR3, PHB1, PHC3, PHETA1, PHETA2, PHEX,
PHF11, PHF12, PHF19, PHF2, PHIP, PHKA1, PHKA2, PHLDA1, PHLPP1, PHRF1, PHTF2, PHYHIPL, PI15, PI4K2A, PI4KB, PIAS3, PIGA, PIGB, PIGC, PIGN, PIGO, PIGP, PIGT, PIGU, PIK3AP1,
PIK3C2A, PIK3C2B, PIK3R5, PINX1, PIP4K2A, PIP4K2B, PIP4P2, PIP5K1A, PIP5KL1, PISD, PITPNA, PITPNB, PITPNM2, PITX2, PJA2, PKD1, PKD2, PKIA, PKN2, PKP4, PLA2G2C, PLA2G3, PLA2G7, PLA2R1, PLAGL1,
PLAT, PLBD2, PLCB1, PLCD1, PLCE1, PLCH2, PLCL1, PLEC, PLEKHA1, PLEKHA5, PLEKHA6, PLEKHA8, PLEKHB2, PLEKHF1, PLEKHG2, PLEKHH2, PLEKHM1, PLEKHO1, PLIN1, PLIN2, PLK2, PLK4, PLOD1, PLOD3, PLPBP,
PLPP2, PLPP4, PLS1, PLSCR4, PLTP, PLXNA1, PLXNB3, PLXNC1, PNCK, PNPLA2, PNRC1, POC1B, PODXL, POFUT4, POGK, POGLUT3, POGZ, POLD3, POLH, POLR1D, POLR2A, POLR2B, POLR2C, POLR2G, POLR2M,
POLR3A, POLR3D, POLR3GL, POLR3K, POM121C, PON2, POP7, POPDC3, POT1, POU2F1, POU6F1, PPA1, PPARD, PPARGC1A, PPCS, PPFIBP1, PPHLN1, PPIF, PPIG, PPIL2, PPIL3, PPIL4, PPM1B, PPM1F, PPP1R12C,
PPP1R15A, PPP1R15B, PPP1R16B, PPP1R3C, PPP1R7, PPP1R9A, PPP2R1B, PPP2R2A, PPP2R5A, PPP2R5C, PPP3R1, PPP4R2, PPP4R3A, PPP6C, PPP6R1, PPWD1, PRAP1, PRCC, PRCP, PRDM1, PRDM4, PRDM6, PRDX3, PREB, PRELID3B,
PREP, PREPL, PREX1, PRICKLE2, PRKAA1, PRKAB2, PRKAG1, PRKAG2, PRKAR1A, PRKAR2B, PRKCA, PRKCE, PRKD1, PRKD3, PRKG1, PRKN, PRM1, PRMT1, PRMT2, PRMT5, PROCR, PROM2, PRORP, PRP4K, PRPF39,
PRPF40A, PRPF6, PRPS1, PRR13, PRR14L, PRR30, PRRG1, PRRT1, PRRT3, PRRX1, PRSS23, PRSS36, PRTFDC1, PRUNE1, PRXL2C, PSAT1, PSEN1, PSIP1, PSKH1, PSMA3, PSMA4, PSMB1, PSMB3, PSMC1, PSMC5,
PSMD1, PSMD10, PSMD11, PSMD12, PSMD3, PSMD7, PSMD8, PSME1, PSME2, PSME4, PSMF1, PSPC1, PTAR1, PTBP2, PTBP3, PTCH1, PTDSS1, PTGER3, PTGES, PTGES2, PTGFRN, PTN, PTPN1, PTPN12, PTPN21,
PTPN4, PTPN9, PTPRA, PTPRB, PTPRD, PTPRG, PTPRK, PTRH1, PTTG1IP, PUF60, PUM1, PUM2, PUM3, PUS1, PUS10, PUS7, PWWP3B, PXDC1, PXDN, PXMP4, PYGL, PYGO1, PYURF, QDPR, QPRT,
QRICH1, QTMAN, R3HDM1, RAB11A, RAB11FIP2, RAB14, RAB15, RAB18, RAB1A, RAB22A, RAB27B, RAB29, RAB2A, RAB30, RAB31, RAB3D, RAB3GAP1, RAB3GAP2, RAB40B, RAB6A, RAB8B, RAB9A, RABAC1, RABEP1, RABIF,
RAC2, RAD18, RAD21, RADIL, RAI14, RALA, RALB, RALBP1, RALGAPA1, RALGDS, RALY, RAMP2, RAN, RANBP1, RANBP10, RANBP9, RANGAP1, RAP1GAP2, RAP1GDS1, RAP2C, RAPGEF1, RAPGEF2, RAPH1, RARRES2, RASAL2,
RASL11B, RASL12, RASSF2, RASSF8, RB1, RBAK, RBBP5, RBBP6, RBBP7, RBCK1, RBFOX2, RBL1, RBL2, RBM10, RBM15, RBM18, RBM26, RBM38, RBM47, RBM48, RBM5, RBM6, RBM7, RBM8A, RBMS1,
RBMS2, RBPJ, RBPMS, RBSN, RC3H1, RC3H2, RCAN1, RCC2, RCN2, RCOR1, RCOR3, RCSD1, RECK, REEP1, REEP6, RELCH, RELL1, RELN, RELT, REPS1, REPS2, RER1, RERE, REST, RET,
RETREG1, RETREG2, RETREG3, RETSAT, REV3L, REXO2, REXO5, RFC2, RFLNA, RFX1, RFX3, RFX7, RGL1, RGL2, RGMA, RGPD4, RGS10, RGS16, RGS2, RGS4, RGS6, RHBDF1, RHEB, RHOA, RHOB,
RHOH, RHOJ, RHOQ, RHOT1, RHOU, RIC1, RIC3, RIC8B, RICTOR, RIF1, RIGI, RILPL1, RIN3, RING1, RIOK3, RIPK2, RIT1, RLIM, RMDN1, RMI2, RMND5A, RNASE1, RNASEH2B, RNASET2, RND3,
RNF103, RNF11, RNF111, RNF115, RNF125, RNF13, RNF139, RNF144A, RNF145, RNF149, RNF150, RNF152, RNF170, RNF181, RNF19A, RNF2, RNF217, RNF224, RNF26, RNF41, RNF44, RNFT2, RNGTT, RNPS1, ROBO1,
ROCK1, ROCK2, ROMO1, ROR1, RORA, RPAP2, RPE, RPF2, RPL13A, RPL14, RPL21, RPL24, RPL27A, RPL32, RPL35, RPL39, RPL7, RPLP1, RPP21, RPP25L, RPP38, RPP40, RPRD1B, RPS18, RPS2,
RPS25, RPS6KA3, RPS6KB1, RPS6KC1, RPS7, RPS8, RRP15, RSC1A1, RSF1, RSL1D1, RSPO3, RSPRY1, RSRC2, RTCB, RTF1, RTL1, RTL6, RTN4R, RTN4RL1, RUFY2, RUNX1T1, RUNX3, RUSC2, RUVBL1, RWDD4,
RXRB, RYBP, S100A10, S100A2, S1PR3, SACK1A, SACK1D, SACM1L, SALL2, SAMD4B, SAMD8, SAP130, SAP30BP, SAP30L, SAR1A, SARAF, SARM1, SARS1, SATB1, SAV1, SBDS, SBNO1, SBNO2, SC5D, SCAF11,
SCAF4, SCAF8, SCAI, SCAMP2, SCAMP3, SCAPER, SCARA3, SCARB1, SCART1, SCFD1, SCFD2, SCLY, SCMH1, SCML1, SCN7A, SCN8A, SCNN1A, SCO1, SCPEP1, SCRN2, SCRN3, SCYL2, SDC2, SDC3, SDE2,
SDF2, SDF4, SDK1, SEC11A, SEC14L1, SEC22C, SEC23A, SEC23IP, SEC24B, SEC24C, SEC61A1, SEC62, SEC63, SECISBP2L, SELENBP1, SELENOM, SELENON, SEM1, SEMA3A, SEMA3B, SEMA3D, SEMA3E, SEMA4D, SEMA6D, SENP1,
SENP3, SENP5, SEPTIN11, SEPTIN2, SEPTIN5, SEPTIN7, SEPTIN9, SERBP1, SERINC3, SERPINE1, SERPINE2, SERTAD3, SESN1, SESN3, SESTD1, SET, SETD2, SETD5, SETD7, SETX, SF3A3, SF3B4, SFMBT2, SFRP1, SFRP2,
SFT2D1, SFXN4, SGCA, SGK1, SGPL1, SGSH, SH2B3, SH3BGRL, SH3BGRL2, SH3BP2, SH3D19, SH3GLB1, SH3KBP1, SH3PXD2A, SH3RF1, SH3YL1, SHANK1, SHC1, SHISA5, SHISA9, SHISAL1, SHOC2, SHQ1, SHTN1, SIAE,
SIDT1, SIDT2, SIGIRR, SIK3, SIKE1, SIN3A, SIPA1L1, SKA2, SKIC2, SKIC8, SKP2, SLA-11, SLA-6, SLA-DQB1, SLA2, SLC10A3, SLC10A7, SLC11A1, SLC12A6, SLC14A1, SLC16A1, SLC16A10, SLC16A12, SLC16A5, SLC19A1,
SLC1A5, SLC22A17, SLC22A3, SLC25A1, SLC25A11, SLC25A12, SLC25A13, SLC25A17, SLC25A27, SLC25A29, SLC25A35, SLC25A36, SLC25A38, SLC25A43, SLC25A44, SLC2A10, SLC2A12, SLC2A3, SLC2A4, SLC2A8, SLC30A1, SLC30A3, SLC30A4, SLC30A5, SLC30A6,
SLC30A7, SLC30A8, SLC33A2, SLC35A5, SLC35B4, SLC35E3, SLC35G1, SLC37A4, SLC38A12, SLC38A5, SLC38A6, SLC38A9, SLC39A1, SLC39A7, SLC39A9, SLC3A1, SLC3A2, SLC41A1, SLC41A3, SLC44A1, SLC44A4, SLC45A3, SLC49A4, SLC4A4, SLC4A7,
SLC50A1, SLC5A9, SLC60A1, SLC61A1, SLC6A17, SLC6A6, SLC71A1, SLC7A10, SLC7A2, SLC7A7, SLC7A8, SLC7A9, SLC8A2, SLC8B1, SLC9A1, SLC9A6, SLC9A8, SLC9A9, SLCO2A1, SLCO3A1, SLIRP, SLIT3, SMAD2, SMAD3, SMAP1,
SMAP2, SMARCA1, SMARCA2, SMARCA4, SMARCAD1, SMARCAL1, SMARCB1, SMARCC1, SMARCC2, SMARCD1, SMARCD3, SMC3, SMC4, SMC6, SMG5, SMG7, SMIM11, SMIM15, SMNDC1, SMO, SMPD4, SMU1, SMYD2, SNAI2, SNAP23,
SNAPC3, SND1, SNF8, SNORC, SNRK, SNRNP200, SNRNP40, SNRPA, SNRPG, SNTB1, SNTB2, SNW1, SNX1, SNX13, SNX17, SNX18, SNX19, SNX27, SNX29, SNX3, SNX30, SNX5, SNX7, SNX9, SOBP,
SOCS3, SOCS4, SOCS5, SOD3, SORBS3, SORCS2, SOS1, SOS2, SOX17, SP1, SP2, SP3, SPAG1, SPAG9, SPAST, SPATS2, SPCS3, SPECC1L, SPG11, SPG7, SPI1, SPICE1, SPINT2, SPNS2, SPO11,
SPOCK3, SPON1, SPOP, SPOPL, SPPL3, SPRED1, SPRED2, SPRED3, SPRY1, SPRY2, SPRYD7, SPTAN1, SPTLC1, SPTLC2, SRBD1, SRC, SRCAP, SREK1IP1, SRGAP2, SRL, SRP72, SRP9, SRPK1, SRPRB, SRRT,
SRSF10, SRSF11, SRSF2, SRSF3, SRSF4, SRSF5, SRSF6, SRSF7, SRSF9, SS18, SSB, SSBP1, SSBP4, ssc-miR-1249, ssc-miR-139-5p, ssc-miR-199b-5p, ssc-miR-296-5p, ssc-miR-30a-5p, ssc-miR-455-3p, ssc-miR-769-3p, ssc-miR-92a, SSH1, SSH3, SSR1, SSR3,
SSTR5, ST13, ST3GAL2, ST3GAL3, ST6GAL1, ST6GALNAC2, ST7, ST7L, ST8SIA1, STAG2, STAM, STAM2, STARD3, STAT1, STAT2, STAT5A, STAT5B, STAU1, STBD1, STIL, STIM1, STK17A, STK17B, STK26, STK3,
STK35, STK36, STK38, STK40, STMN2, STOM, STON2, STOX2, STRADB, STRN4, STT3B, STUM, STX16-NPEPL1, STX17, STX18, STX2, STX5, STX7, STXBP3, SUCLA2, SUCLG2, SUCO, SUDS3, SUFU, SULF1,
SULF2, SUN2, SUOX, SUPT20H, SUPT3H, SUPT4H1, SUPT5H, SUPT7L, SUPV3L1, SUSD6, SUZ12, SVEP1, SYAP1, SYF2, SYN2, SYNDIG1, SYNE2, SYNE4, SYNGAP1, SYPL1, SYT11, SYT12, SZRD1, SZT2, TAB1,
TAB3, TADA1, TADA2A, TADA2B, TADA3, TAF1, TAF15, TAF2, TAF4, TAF5L, TAF9B, TAGLN2, TAL1, TANC1, TANC2, TANGO2, TAOK2, TAOK3, TAP1, TAPBPL, TARBP1, TASOR, TATDN2, TAX1BP1, TBC1D10A,
TBC1D13, TBC1D19, TBC1D23, TBC1D5, TBC1D8B, TBC1D9, TBL2, TBX3, TBX4, TBX5, TBXAS1, TC2N, TCAF1, TCEA1, TCEANC, TCF21, TCF25, TCF4, TCF7L2, TCN2, TCP1, TCTN1, TDG, TEAD3, TEAD4,
TEK, TENM1, TENM3, TENT5A, TENT5B, TENT5C, TEP1, TERF2, TES, TESK1, TET1, TET3, TEX261, TEX264, TFAM, TFB1M, TFPI2, TFPT, TFRC, TG, TGFB2, TGFBR1, TGFBR3, TGFBRAP1, THAP11,
THBS1, THBS2, THBS3, THOC1, THOC2, THOC7, THRB, THSD4, THSD7A, TIA1, TIAL1, TIMCC, TIMM50, TINAGL1, TIPARP, TKT, TKTL2, TLCD3A, TLE4, TLK1, TLN1, TLN2, TLR2, TLR4, TM2D3,
TM4SF1, TM4SF20, TM6SF1, TM7SF3, TM9SF2, TM9SF4, TMA7, TMBIM1, TMBIM4, TMC7, TMCC3, TMCO1, TMED3, TMED4, TMED8, TMEFF2, TMEM106B, TMEM115, TMEM120B, TMEM127, TMEM128, TMEM131, TMEM131L, TMEM135, TMEM144,
TMEM167B, TMEM170A, TMEM175, TMEM176A, TMEM176B, TMEM184A, TMEM184B, TMEM184C, TMEM185A, TMEM191C, TMEM209, TMEM214, TMEM231, TMEM245, TMEM248, TMEM254, TMEM255A, TMEM259, TMEM260, TMEM263, TMEM268, TMEM278, TMEM33, TMEM37, TMEM39A,
TMEM41A, TMEM41B, TMEM43, TMEM63B, TMEM68, TMEM70, TMEM87A, TMLHE, TMOD2, TMOD3, TMTC1, TMTC2, TMTC3, TMUB1, TMX1, TMX3, TMX4, TNC, TNFRSF11A, TNFRSF12A, TNFRSF18, TNFSF12, TNNC1, TNPO1, TNPO3,
TNRC18, TNRC6A, TNRC6B, TNRC6C, TNS3, TNXB, TOM1L1, TOMM20, TOMM34, TOMM7, TOP1, TOP2A, TOP2B, TOR1AIP1, TOR3A, TOX3, TOX4, TP23, TP53BP1, TP53INP1, TP53INP2, TP53RK, TPCN1, TPD52, TPP2,
TPPP, TPPP3, TPR, TPRA1, TPT1, TPX2, TRA2A, TRA2B, TRADD, TRAF1, TRAF3IP2, TRAF5, TRAK2, TRAM1, TRAM2, TRANK1, TRAPPC2L, TRAPPC4, TRAPPC8, TRAPPC9, TRARG1, TRDMT1, TRDN, TRERF1, TRHDE,
TRIAP1, TRIM23, TRIM24, TRIM27, TRIM33, TRIM44, TRIM47, TRIM65, TRIM66, TRIM8, TRIM9, TRIO, TRIP11, TRIT1, TRMT10A, TRMT112, TRMT6, TRPA1, TRPC1, TRPC4AP, TRPM7, TRPS1, TRRAP, TRUB1, TSC1,
TSC22D2, TSEN15, TSHZ1, TSKU, TSLIG3A, TSN, TSNAX, TSPAN11, TSPAN14, TSPAN2, TSPAN7, TSPYL1, TSPYL2, TTBK1, TTC13, TTC14, TTC22, TTC23, TTC28, TTC3, TTC31, TTC33, TTC39A, TTC9, TTC9C,
TTL, TTLL1, TTLL10, TTLL3, TTLL5, TTLL7, TTYH3, TUB, TUBB1, TUBB4A, TULP4, TUSC1, TUSC3, TUT7, TVP23C, TWF1, TWF2, TWSG1, TXN, TXN2, TXNDC11, TXNDC12, TXNDC15, TXNDC5, TXNL1,
TXNRD1, TYMS, TYROBP, TYSND1, U2AF1L4, U2SURP, UAP1, UBALD1, UBALD2, UBE2A, UBE2J1, UBE2K, UBE2N, UBE2Q1, UBE2W, UBE2Z, UBE3B, UBE3C, UBE4B, UBFD1, UBL5, UBL7, UBLCP1, UBP1, UBQLN4,
UBR1, UBR2, UBTD2, UBXN1, UBXN2B, UBXN4, UBXN7, UCHL3, UCHL5, UFC1, UFD1, UFL1, UGCG, UGDH, UGGT1, UGP2, UGT1A6, UHMK1, UHRF2, UIMC1, ULK1, UMPS, UNC13D, UNC45A, UNC45B,
UNC5B, UNK, UPF3B, UQCC2, UQCR10, UQCRC1, UQCRFS1, UROS, USF1, USF3, USO1, USP10, USP12, USP15, USP3, USP30, USP32, USP34, USP37, USP38, USP4, USP40, USP45, USP8, USPL1,
UST, UTP11, UTP23, UTP4, UTS2, UVRAG, UXS1, VAC14, VAMP3, VAMP4, VAMP7, VAPA, VASH1, VASH2, VAX1, VBP1, VCAN, VDAC2, VEGFA, VEGFD, VEZT, VHL, VIPR1, VIRMA, VKORC1L1,
VLDLR, VMA12, VMA21, VMP1, VPS13A, VPS13B, VPS13D, VPS26A, VPS35, VPS35L, VPS36, VPS37A, VPS39, VPS41, VPS4A, VPS4B, VPS53, VPS72, VSIG10, VSIG4, VSIR, VSTM2A, VSTM4, VTA1, VTI1A,
VTN, VWA5B2, VWF, WAPL, WARS1, WASF2, WASHC4, WASL, WBP11, WDFY3, WDR13, WDR19, WDR20, WDR26, WDR4, WDR43, WDR47, WDR55, WDR59, WDR7, WDR70, WDR75, WDR86, WDTC1, WFDC1,
WFDC2, WHR1, WIPF2, WLS, WNK1, WNK2, WNT10B, WRN, WSB2, WSCD1, WT1, WTAP, WWOX, WWP1, WWP2, WWTR1, XBP1, XIAP, XK, XKR6, XPC, XPNPEP1, XPNPEP3, XPO1, XPO5,
XPO6, XPO7, XPOT, XPR1, XRCC1, XRCC5, XRN1, YBX1, YIPF1, YIPF2, YPEL1, YWHAG, ZBP1, ZBTB10, ZBTB11, ZBTB16, ZBTB22, ZBTB38, ZBTB39, ZBTB41, ZBTB43, ZBTB47, ZBTB7A, ZBTB7C, ZC3H13,
ZC3H14, ZC3H15, ZC3H7A, ZC3HAV1, ZCCHC14, ZCCHC17, ZCCHC2, ZCCHC7, ZDHHC14, ZDHHC16, ZDHHC17, ZDHHC2, ZDHHC20, ZDHHC3, ZDHHC6, ZDHHC9, ZEB1, ZFAND2B, ZFAND3, ZFAND5, ZFC3H1, ZFHX4, ZFP14, ZFP36L2, ZFP64,
ZFPM2, ZFYVE1, ZFYVE21, ZFYVE9, ZHX1, ZKSCAN1, ZKSCAN8, ZMIZ1, ZMIZ2, ZMYM2, ZMYM3, ZMYM4, ZMYND8, ZNF106, ZNF134, ZNF142, ZNF148, ZNF217, ZNF24, ZNF280B, ZNF280C, ZNF281, ZNF292, ZNF318, ZNF329,
ZNF346, ZNF362, ZNF384, ZNF385A, ZNF398, ZNF423, ZNF436, ZNF445, ZNF462, ZNF507, ZNF511, ZNF516, ZNF536, ZNF565, ZNF606, ZNF609, ZNF618, ZNF662, ZNF664, ZNF70, ZNF703, ZNF706, ZNF770, ZNF800, ZNF827,
ZNF831, ZNF862, ZNRF3, ZRANB1, ZRANB2, ZSCAN26, ZSCAN29, ZSWIM6, ZXDC, ZZEF1, ZZZ3

Genes annotated directly: confidence 2, Array (844):
SMARCA5, POLDIP3, ABI3BP, ACTR10, DCP1A, MSRB3, RNF38, EBF1, IDH2, ANG, C5orf51, NSD3, ADGRA2, EEF1B2, PLAC9, TSPAN1, YWHAQ, BMPR2, EIF6, TRAPPC6B, USP22, ENO1, NELFCD, ELN, DCN,
PI4KA, GPM6B, RNF4, MEX3C, MYLK, IRAG1, ID2, EIF3K, GABARAP, SLA-DRB1, MEA1, GOT2, JMJD1C, UBE4A, RBMX, SRGN, TMEM45A, GRN, NFE2L2, APEX1, EPB41L2, ANGPTL2, ITGA5, DHRS3, MAPRE1,
CCDC186, FGL2, TNFRSF1B, YPEL5, PPP1CB, USP9X, CSNK2A1, TACSTD2, CDC45, ABLIM1, NUDT4, PLD3, HACD3, MDH2, CD109, UQCRC2, CKM, KANK4, DNAJB5, FBXO32, SLAIN2, RAB5A, CDIPT, ANXA11, IGFBP7,
IGBP1, DDR2, HSP90B1, SCARB2, PAPOLA, NFE2L1, PEAK1, RPL5, PPIA, PARVA, COL6A2, TBL1XR1, H3-3A, SCARA5, OTUD5, PAK2, IGF1, KRTCAP2, LAMA4, NR2F2, UBE2L3, IL6ST, HOOK3, CAMK2G, TMSB10,
TRIP12, FGFR2, LOC100739719, PRRC2A, EXOC1, PRELP, ARRDC4, EIF4EBP2, SLC25A5, TFG, CSDE1, CNGB1, FTL, RNF146, PDGFRA, KCNMB1, PNRC2, P4HA1, PCK1, SEC24D, AKR1A1, FRY, BAG6, TLR3, DDX6,
LGALSL, ATXN1, GOSR1, SON, RPS6, MYH11, MED6, R3HDM2, CUL1, GHSR, USP25, EPB41L1, GJA1, CKB, CDS2, NRP1, TNS1, ACTN4, FOXP2, B4GALT1, FRS2, ADD3, DAD1, DUSP1, MGA,
HPSE2, BMPR1A, LOC100519675, PXK, SLA-2, ABCB7, SYNCRIP, BBX, UBAP2, TPI1, SCD5, MAN1A2, ATAT1, SRRM2, RHBDD2, HNRNPA1, MPZL1, WNT2B, DDX17, DPY30, FEM1B, AIMP1, LOC100158121-2, GYG1, BSG,
BPNT2, DDOST, FMOD, CSTB, AP3M1, YWHAZ, RALGAPB, I3LBH4_PIG, SDC4, ACTR2, LAMA2-2, MBNL1, STT3A, PDGFD, ZCCHC24, KIF5B, PRRC2C, COL14A1, ssc-miR-202-5p, TMSB4X, PLCB4, VKORC1, OLA1, TACC1, CDC42EP3,
ATF4, AGPAT1, LIX1L, YBX3, SYNE1, TMEM47, ZBTB44, THRAP3, BAG2, DEGS1, PNISR, MSL3, FRYL, CYB5B, FYCO1, NID1, UBB, AGT, GSK3B, PRDX1, RYK, EIF1, PCMTD1, SORBS2, ADGRD1,
ZMAT2, REEP3, PGK1, KIT, SOSTDC1, KCNMA1, EIF4H, TAB2, NISCH, DYNLRB1, YEATS2, SMAD9, DDR1, G3BP1, DLG5, SYNJ2BP, SYTL2, PPM1A, ZYG11B, CAP1, ATP5MC2, UBA3, LENG8, ALG10, PCOLCE,
TJP1, DIAPH2, BGN, ACTN1, SLC30A9, ZNF652, SDHA, COL5A2, BAG3, HSPA5, PIK3C3, ANO6, EIF4G1, NXN, SLC40A1, FHIP2A, RPS24, NUFIP2, PTCHD1, DIMT1, TSPAN3, ATP1A1, PDHA1, SLK, RAD23B,
MRPL17, HMGN4, SF3B3, PFN2, PRIMA1, HIF1A, LGMN, PTEN, EIF5A, CNOT1, PPT2, SORT1, NDUFS4, PTGIS, SELENOF, USP24, SDCBP, SUCLG1, EMP3, WAC, COL5A1, MTSS2, SOD1, ATP9A, FLOT1,
MLEC, CAPN2, ITM2C, FBXL20, PGAM1, FMO1, SERINC1, DPYSL2, RPS27, USP7, ABCC9, PPP1CC, OGA, SYNM, LOC100154071, HACD2, LOC102165761, ELOVL5, EMP2, TUBG2, STAT3, FCGRT, HNRNPK, NPTN, BNIP3L,
AKAP13, RPSA, SGCE, COPA, CCSER2, FOXK2, PSAP, PPT1, CNTFR, ATG4A, PLS3, LOC100737768, SRF, GAB1, EI24, TBCD, MICU2, RPL36AL, SAT1, TRIOBP, RACK1, PTPN13, FRZB, PSMB6, FBLN1,
MEF2D, ECE2, PRUNE2, DAAM2, FYN, CRIM1, COPZ2, MMADHC, JAZF1, CD47, CPED1, FUBP1, HNRNPF, PRPF8, UTRN, ZNF644, RGS5, POPDC2, DYNLL2, LIMA1, DIP2C, HIPK1, JUP, PRDM2, PDIA3,
MRPS10, SRPRA, TMED10, CST3, LTA4H, FLNC, TMED2, PCBP2, UPK1A, KARS1, ssc-miR-181d-5p, SVIL, SEL1L, RPL10A, GET4, C1QTNF6, GGN, ASH1L, MACF1, PLP2, KLF7, SRSF1, CCND2, PPARG, CALD1,
MID1, TGM2, RRAGA, GANAB, PPP3CA, BAZ2B, ERP44, VDAC3, PLXDC1, ITPA, MED13, SERP1, VEZF1, SMAD4, CHPF2, A0A5G2QBT0_PIG, RBM39, TET2, SLC38A2, ODF2, SAP18, DAZAP2, NR4A3, SF3B1, PAFAH1B1,
HNRNPL, HMBOX1, CDK4, ENPP1, VPS29, MAGED1, EIF4A1, PFN1, SURF4, GTF2A2, PGRMC2, ITGA1, CACUL1, DPT, SEMA5A, MAX, PSMB4, TUT4, ACTR1A, B2M, GLIS3, CTSB, LOC102164863, IFIT5, NRAS,
LOC100127131, PPP1R2, ARL6IP6, RPL12, POLR2F, LIMS2, LOC100621389-5, MIR328, MGLL, RPL6, PLEKHA3, NICN1, ATP5IF1, PLPP1, MYL12A, LTBP1, ATP5F1B, ATF6, TNKS, MORF4L1, NCKAP1, HUWE1, ARID2, NCOA3, ASIC1,
PGAP1, RPRD2, KMT2A, PHF20L1, ARCN1, MICAL3, POSTN, RPN1, BMP4, IDS, ZBTB17, TSC22D3, BIN1, CAVIN3, SLA-DMA, CCDC25, FOXO3, PRRX2, NDUFV2, CD9, MBNL3, PRKAR2A, UPK2, FERMT2, CAP2,
TPST1, CLDND1, RUBCN, GLG1, ERGIC2, SSPN, KMT2E, TXNIP, BNC2, EIF4G3, SEC31A, CCAR1, CTNNB1, FXYD7, TUBA4A, CLIC4, DYRK1A, TTC7B, UBR4, EPHA4, SLC8A1, GSC2, GSTA4, RYR2, HECTD2,
ZFP36L1, PPIB, EIF3L, NF1, UBA1, RNF10, CNN3, ARL6IP5, C1QB, IGF1R, ECPAS, ADAMTSL3, FNDC3B, DTNA, PABPC1, INO80D, BTBD7, PIK3R1, BRAF, PRKCI, CALM1, MIR574, SQOR, LY6G5B, YAP1,
LAPTM4A, LCLAT1, LOC100624650, SNU13, PPP3CB, CAPZB, PDCD6IP, ALG11, MAPRE2, CYBRD1, EXOC2, COPG1, MDH1, PRNP, SRI, ATP2B4, RPS4X, S100A6, MAL2, GLUL, S100A11, ATP6V0E1, ADAM19, MIR370, MYOF,
APLP2, LPP, PPP2R1A, SLC25A3, PTPRS, EFEMP1, SNX31, MGP, TUBB, TMEM141, ARF1, BRD2, ESD, RRBP1, BCL7C, YIPF3, SORBS1, CLINT1, GOLGA7, ABHD16A, ADNP, SLA-DQA, SETBP1, ANXA5, PPP2CB,
LAMB1, CTDSPL, SLC31A1, RBPMS2, TNKS2, EIF5, MED13L, CNIH4, HNRNPUL1, GNA13, CETN2, CDC42, FOXN3, MEAF6, ILRUN, PICALM, SRPX, TRAK1, GLTP, PSME3, LPCAT3, ILK, PBX1, ITIH5, RPL8,
ENTPD1, SERTAD2, ZFHX3, TAOK1, SMTN, CREB5, UPK1B, PLPP3, CCNY, MKLN1, WIPF1, ENAH, NDUFB8, CTSH, RPS12, MAP1B, NCOA1, KLHL24, SERPINH1, EXOC4, ANTXR1, MAP4K3, ATF6B, STAU2, SORCS1,
PIAS1, NOTCH2, ZYX, NUDT3, NIBAN1, A0A287BDP1_PIG, MAOA, A0A5G2QKX6_PIG, DCAF7, RPS5, IGFBP5, SELENOP, LOC100517166, HTRA1, RAB7A, PBX2, FBXO21, HLA-DRA, HSP90AB1, ETV6, KIFBP, EIF3H, HSPG2, ATP11B, TIMP3,
UBAP2L, SLIT2, RPS9, PLOD2, RB1CC1, ssc-miR-499-5p, KLF5, ARHGAP5, AMOTL1, SPATS2L, MEF2A, ZNF207, ECM1, PTPN14, PDE4D, PPIE, PTP4A1, PPP1R12B, EIF2A, DAB2, CCNG1, CCNI, MTCL2, UBN2, ARFGAP3,
PHYH, PI16, A0A5G2QCF0_PIG, LARP1, ACTG1, SLC6A8, EIF4A2, THRA, NCOA6, LOC100737113, CD164, ERCC3, LOC100624648, ARHGAP35, NACA, LRRC28, PLXNA4, OXA1L, WASHC5, PTPN11, ANKRD17, FKBP10, BCLAF1, PCBP1, RTN3,
SYNGR1, WDR82, SUMO2, MMP2, EGFR, HSD17B8, HSPD1, IQGAP1, ATF7IP, UBE2H, GNAI2, VAPB, RPL34, TMEM9B, ssc-miR-150, DBNDD2, LGALS8, ANKRD9, CCDC80, OSR1, WSB1, CFLAR, EXOSC7, QKI, LOC100515554,
SGCD, STRN, DCTN4, CALU, AHNAK, THY1, NUCKS1, ACTR3, ATP5MC1, FNBP1, ATRX, KIDINS220, PCYOX1, AEBP1, ADGRE5, MSN, ICA1L, VPS28, POPDC1, ATXN2, NBR1, SLC29A1, RRAS, SPCS2, PSENEN,
MED28, ZBTB20, NAV1, LDHB, MYADM, BIRC6, CXCL12, RAE1, GREB1L, VGLL3, SREBF2, ALCAM, EPRS1, YWHAH, ANTXR2, CD55, TIMP1, PKIG, CYLD, AIDA, TOMM22, TGFBR2, CLOCK, MAB21L3, RPL19,
TSC22D1, VCP, NFIB, PTMA, SF3A1, BNIP3, DPM1, RDX, ARVCF, RAB23, SLC25A4, CHRDL1, PDE5A, ZAR1, CCNT2, NEO1, SEMA3C, SQLE, FRMD6, PPP4R3B, SERPINF1, ZEB2, GPAT4, GLT8D1, TM9SF3,
A0A287B6B5_PIG, WBP1L, ZMYND11, RAB10, SLMAP, MAPK1, AGER, KIRREL1, TMEM59, KCNJ8, SETD3, C1orf21, ARHGEF9, COX6A1, CHP1, IPO5, HSP90AA1, SH3PXD2B, A0A286ZUD7_PIG

Genes annotated directly: confidence 3, Array (68):
- A2M (alpha-2-macroglobulin)
- ACTA2 (actin alpha 2, smooth muscle)
- ACTB (actin beta)
- ACTC1 (actin alpha cardiac muscle 1)
- ACTG2 (actin gamma 2, smooth muscle)
- ANXA2 (annexin A2)
- APP (amyloid beta precursor protein)
- ARPC2 (actin related protein 2/3 complex subunit 2)
- ATP6 (ATP synthase F0 subunit 6)
- ATP8 (ATP synthase F0 subunit 8)
- CAV1 (caveolin 1)
- CFL1 (cofilin 1)
- COL1A2 (collagen type I alpha 2 chain)
- COL3A1 (collagen type III alpha 1 chain)
- COL6A1 (collagen type VI alpha 1 chain)
- COL6A3 (collagen type VI alpha 3 chain)
- COX1 (cytochrome c oxidase subunit I)
- COX2 (cytochrome c oxidase subunit II)
- COX3 (cytochrome c oxidase subunit III)
- CYTB (cytochrome b)
- DDX39B (DExD-box helicase 39B)
- DES (desmin)
- EEF1A1 (eukaryotic translation elongation factor 1 alpha 1)
- FBN1 (fibrillin 1)
- FHL1 (four and a half LIM domains 1)
- FKBP1A (FKBP prolyl isomerase 1A)
- FN1 (fibronectin 1)
- GAPDH (glyceraldehyde-3-phosphate dehydrogenase)
- GNAS (GNAS complex locus)
- GPI (glucose-6-phosphate isomerase)
- HSPA8 (heat shock protein family A (Hsp70) member 8)
- HSPB6 (heat shock protein family B (small) member 6)
- IGF2 (insulin like growth factor 2)
- ITM2B (integral membrane protein 2B)
- JAK1 (Janus kinase 1)
- JOSD1 (Josephin domain containing 1)
- LAMC1 (laminin subunit gamma 1)
- LAMP2 (lysosomal associated membrane protein 2)
- LUM (lumican)
- MUC13 (mucin 13, cell surface associated)
- MYL9 (myosin light chain 9)
- ND1 (NADH dehydrogenase subunit 1)
- ND2 (NADH dehydrogenase subunit 2)
- ND3 (NADH dehydrogenase subunit 3)
- ND4 (NADH dehydrogenase subunit 4)
- ND4L (NADH dehydrogenase subunit 4L)
- ND5 (NADH dehydrogenase subunit 5)
- NFAT5 (nuclear factor of activated T cells 5)
- PGM5 (phosphoglucomutase 5)
- PKM (pyruvate kinase M1/2)
- PPP1R12A (protein phosphatase 1 regulatory subunit 12A)
- RPL4 (ribosomal protein L4)
- RPS3 (ribosomal protein S3)
- SDHB (succinate dehydrogenase complex iron sulfur subunit B)
- SPARC (secreted protein acidic and cysteine rich)
- SPARCL1 (SPARC like 1)
- ssc-miR-10a-5p
- SSR2 (signal sequence receptor subunit 2)
- SYNPO2 (synaptopodin 2)
- TAGLN (transgelin)
- TEAD1 (TEA domain transcription factor 1)
- TIMP2 (TIMP metallopeptidase inhibitor 2)
- TMBIM6 (transmembrane BAX inhibitor motif containing 6)
- TPM1 (tropomyosin 1)
- TPM2 (tropomyosin 2)
- VCL (vinculin)
- VIM (vimentin)
- YWHAB (tyrosine 3-monooxygenase/tryptophan 5-monooxygenase activation protein beta)

Term: urinary bladder
A membranous sac in many vertebrates that serves for the temporary retention of urine and discharges by the urethra.
Identifier: BTO:0001418
Parent terms: is a bladder; part of urinary tract; part of urinary system
